TEC (tec protein tyrosine kinase)
Homo sapiens, KEA3, BioGRID 2021 library

Content: binding partners from BioGRID

Interacting proteins (30):
PIK3R2, JAK2, LRRK1, IKBKG, DOK1, ARHGEF12, GNA13, SORT1, WAS, FBXO7, GNA12, RAC1, MET, RPE, JAK1, ERBB4, SOCS1, EGFR, ERBB3, VAV1, SHC1, PRLR, KIT, FASLG, MED28,
LYN, H1-0, ERBB2, GRB2, GAB1
